Gene list: DMAP1
Species: Homo sapiens
Database: Enrichr library Enrichr Submissions TF-Gene Coocurrence
Set type: genes that most often occur with a transcription factor in gene lists submitted by users
Resource: http://amp.pharm.mssm.edu/Enrichr

Genes (299):
PSMB3 POLA2 RPL3 RBM14 FOS GUK1 POLR2A RFC5 FLNB SRRM1 PHB1 SRCAP CDC20 SRSF1 NAT10 TCP1 HNRNPK GADD45A ISG15 EIF4A3 RPL13 DNPEP DDX41 EIF3D EIF3I
ZMYND8 PFKP GTPBP4 CFL1 ATP1A1 NOC4L MTA2 POLR2D DPYSL2 MRPS12 SMC4 MCM5 ACTL6A TRIM28 PCBP1 ZBTB17 EEF2 SCRIB WDR18 SERBP1 PRPF8 HOOK1 PABPC1 HSPB1 MYC
RACK1 XRCC6 PNN TINAGL1 MCM3 SIN3A BOP1 PIGU C12orf57 YBX1 PARP1 ALDOA GPI MELTF HNRNPU DHX16 SRRT SRSF7 AARS1 NUP93 ID3 RANGAP1 POLR1G FEN1 HNRNPL
EGR1 RPS9 RPL12 SF3B1 ASPSCR1 EBNA1BP2 FBL STMN1 NOP56 SNRPB HNRNPH1 FANCA MCM6 ATAD3A MSH6 MRTO4 RBM17 ATP6V0B LAS1L DDX5 AURKAIP1 CIRBP XRCC1 RCC1 RPS14
GDF15 NOP2 UBC ZFP36L1 SRM POLD2 RPL19 SF3B3 EIF4G1 EIF3G POLR1B RPLP0 CHD3 MATR3 CITED2 MBD3 DHX8 KAT5 RBBP4 BUB3 INTS1 HNRNPM AHNAK DNMT1 SRSF6
NDUFV1 U2AF2 SARS1 HSPA9 MYBBP1A SGK1 IRF2BP2 NUCLEOLIN PRKCSH SMARCA4 CTDSP2 MAD1L1 CAPZB DDIT4 LMNB1 SNRNP200 RFC2 CHD6 CLSTN1 SMIM29 EWSR1 ARHGEF2 EIF6 SSBP3 HSP90AB1
PXDN EXOSC10 TUBA1A STIP1 PKN1 DDOST NCOR2 CCND1 CDKN1A PGD MCM2 PDPK1 CDC5L NCOA3 SQSTM1 ILF2 NPM1 RPS6KA1 ILF3 HHAT VIM RPL31 RPLP1 RAN ABCF1
SDHB MCRS1 SLC2A1 KLF6 HNRNPD NAPSA CDC16 FUS VCP PRNP ABCB1 BRD2 PEX14 DHX15 HOOK2 KHSRP CELSR1 PLEC DDR2 SRSF3 PRMT1 TUBB RRM1 RNF220 ACOT7
PSMC5 MAT2A TMPO SSRP1 AURKB TRAF3 CCT4 PITRM1 TRRAP PSMC3 PKM JUN CCT3 KDM1A DYNC1H1 XAB2 INTS3 ARID1A MRPL37 SFPQ RPL8 SMARCB1 EEF1D MRPS23 PSMB2
EXOC7 ZBTB48 NOL6 EEF1A1 RPS6 EDC4 RUVBL1 MYH9 EPRS1 RERE MLF2 MRPS7 SF3A3 HCFC1 NAA10 NOP53 CPSF1 ITM2C MARCKSL1 PHGDH LRIG1 PRPF19 RPL11 MTA1 POLR2E
NEURL1 ENO1 NUDC RPS5 UROD ACTB WDR74 DDX21 PRPF3 NUMA1 CTPS1 KAT2A HSPA8 DHRS3 GPS1 HNRNPR EHD1 PSMA7 MRPL41 PSMD3 GAPDH SRRM2 SNRNP70 CHMP6 RHOB
RPS3 PUF60 RUVBL2 SNRPD2 CHD8 CHD4 PRPF31 BHLHE40 THRAP3 VPS28 TOMM40 RALY RPS8 SPEN SRSF2 TOP2A CCT7 LMNA HDAC1 SNRPE EIF3B RCC2 MCM7 PRPF6
